Organism: Homo sapiens
Source: ChEA3, Enrichr query co-occurrence library
Content: the 300 genes that most often appear with the factor in gene lists submitted for enrichment analysis

Co-occurring genes (297):
EGR1, NCOA3, ZNF14, ZNF91, LRIG1, ZNF791, ZNF430, KLHL24, LCOR, FEM1C, ZNF160, ZNF440, COLEC11, ZNF253, ZNF84, ZNF566, ZNF83, NR3C1, ATM, ZNF441, PXDN, TCF7L2, ZNF426, PDPK1, ZNF260,
AURKB, ZNF606, ZNF266, ZNF43, ZNF227, JUN, PIK3R1, SMIM29, ZNF708, ZNF12, ZNF493, EFNA2, ZNF420, ZNF700, HOOK2, ZNF180, ZNF107, ZNF776, CREBRF, BHLHE40, ZNF184, ZNF567, ZNF302, ZNF292, ARID4A,
ZNF44, ZNF134, CTDSP2, CHD9, ZNF264, ARL4C, ZNF680, SAMD9, ZNF439, ID2, ZNF468, ZNF268, TXNIP, BRWD1, ZNF614, CLK4, ZNF701, CHD6, ZNF627, ZNF615, ZNF845, ZNF844, ITM2C, PIGU, ARRDC3,
ZNF551, FZD9, POLR1G, PKN1, CYLD, DDIT4, IER3, ZNF267, TNFAIP3, SENP7, HECA, ZNF329, ZNF529, ZNF117, ZNF148, ZKSCAN1, RGS2, SRCAP, ARID5B, IFIH1, ZFP30, TOGARAM1, BCLAF1, BRIP1, ZNF254,
MELTF, RORA, ZNF432, ZNF93, ZNF350, FANCA, SESN1, ZNF616, CDC50A, GADD45B, BMPR2, ZFP14, IL6ST, ZNF780B, ZNF570, ZNF850, PHF3, CCNT2, ATRX, POPDC1, BCL6, ZFP36L2, DUSP4, NR1D2, ZNF829,
ZNF100, SIRT1, OXR1, KLF12, PRNP, RICTOR, NRIP1, HOOK1, IRS2, ZNF711, NFKBIA, FOS, F2R, SATB1, IFIT1, ZNF675, CREB1, HHAT, VPS13C, DPYSL2, GNPDA1, PGF, ZEB1, ZNF45, ZNF571,
SF3B1, ARID4B, MEF2C, SSBP2, SERPINB8, HNRNPU, BAZ2B, PFKFB3, DDX60, JMJD1C, SLFN5, ARHGAP5, RO60, SETX, TRAF3, HMGB2, IRF2BP2, BIRC3, AHR, TRIM13, ZNF320, PMEPA1, MDM4, INSL3, ID3,
ZNF548, ZNF404, CXCR4, BTG2, PRKCSH, PRKACB, BPTF, ZNF559, ZNF443, RBM39, FOXN3, ZNF331, ZNF510, ZNF92, ZNF211, ATF3, TIA1, ETS1, ICAM1, ZNF709, ZNF85, ZNF600, CD44, RIGI, ZFP82,
NFAT5, BTG1, PMAIP1, ZNF654, NREP, ZNF256, ZNF682, YOD1, MBNL1, TNKS, EIF4A2, ADD3, ZNF506, ZNF568, ZNF345, PBX1, MTF2, PCF11, OSER1, HIF1A, PIBF1, ANXA1, ZNF226, ZNF813, CCN2,
ZBTB10, KLF10, MYC, ZNF669, STAT1, PGAP1, PHC3, DENND4C, UBL3, UTRN, JMY, KAT2B, ZNF585A, ZNF569, CEP350, VIM, PAG1, SRSF11, PTBP2, ZNF140, BCL2, MRTFA, SMC4, MCM2, DMTF1,
SLC38A2, ZNF124, TRIM23, RAB8B, ANKRD12, ZNF431, ZNF644, ZBTB18, JUNB, THBS1, CREBZF, PGM2L1, XRN1, EPM2AIP1, ITGB8, G2E3, PRP4K, FAM13B, IFIT3, ZNF141, DDR2, RSBN1, IGF1R, IKZF5, TSC22D3,
RANBP2, BRD1, UFL1, ZNF347, PCMTD1, POLR1B, DHX8, KDM7A, USP47, SUZ12, SOX9, PPM1A, SOX4, ZNF217, DHX15, PHIP, IRF1, NIPBL, ZBTB20, RANBP6, HYCC2, FN1

Transcription factor: ZNF136 (zinc finger protein 136)
